Gene set: PEER
Species: Homo sapiens
Database: Harmonizome dataset CCLE Cell Line Gene Mutation Profiles
Description: Human T cell leukemia; established from the peripheral blood of a 4-year-old girl with T cell acute lymphoblastic leukemia (T-ALL) in second relapse in 1977; cell lines BE-13 (DSM ACC 396) and PEER show identical DNA fingerprints and hence share common origin, presumably due to cross-ontamination; however, their diploid and tetraploid karyotypes indicative of earlier and later passage numbers, respectively, suggest that BE-13 is derived from PEER, rather than vice-versa. (BRENDA Tissue and Enzyme Source Ontology, BTO_0001959)
Set type: cell line
Association: gene-cell line associations by mutation of gene in cell line
Measurement: gene mutation by hybrid capture sequencing

Genes (89):
AAK1, ACVR1C, ACVRL1, ADAM17, ADAM28, ADAMTS18, AKAP12, ALPK1, ALPK2, ARFGEF1, ARHGEF10, ATP13A5, AURKC, CACNB2, CD160, CDC42BPB, CDK11B, CEP43, CLTCL1, CREB3L2, CTBP2, CXCL12, DNAH8, EIF2AK1, EIF4B,
EIF4E, EP300, EPHA5, EPHA6, ETV1, FLI1, FN1, FNBP1, FOXP1, GPR87, GRIA3, GUCY2C, HIF1A, HNF1A, HSP90B1, ILK, ITPR2, KDR, KLK7, KNL1, KSR2, LRP1B, MAF, MAML3, MAP3K1,
MAP3K14, MAP3K21, MAPK14, MAPK7, MCM3AP-AS1, MYCN, MYLK, NCAM1, NEK3, NFIA, NOS3, NOVA1, NPM1, NPR1, NR1H2, NSD1, PAX3, PDGFRA, PIK3C2A, PMS1, PRKD3, PRKDC, PTPN1, RAPGEF2, RECQL4,
ROBO1, TAOK1, TNNI3K, TNRC6B, TOPBP1, TP53, TP63, TRIM24, TRIM33, TRIM67, TSC1, TTN, VEGFC, WRN
